# regulation of sister chromatid cohesion

Organism: Homo sapiens
Source: Harmonizome dataset GO Biological Process Annotations 2025
Set type: biological process
Association: gene-biological process associations from curated gene annotations
Measurement: association by literature curation

Any process that modulates the frequency, rate or extent of sister chromatid cohesion. (Gene Ontology, GO_0007063)

Genes (9):
CTCF FEN1 DDX11 CTNNB1 BUB1 ESPL1 RAD21 WAPL AXIN2

Link: http://amigo.geneontology.org/amigo/term/GO:0007063
